complex cortical dysplasia with other brain malformations 6
Rattus norvegicus, Alliance of Genome Resources disease annotations

A complex cortical dysplasia with other brain malformations that has material basis in autosomal dominant inheritance of heterozygous mutation in the tubulin beta class I (TUBB) gene on chromosome 6p21.

Identifier: DOID:0090136
Synonyms: CDCBM6
Parent terms: is a autosomal dominant disease; is a complex cortical dysplasia with other brain malformations
Evidence codes: IEA electronic annotation

Associated genes (1):
- Tubb5 (tubulin, beta 5 class I): implicated via orthology, IEA based on TUBB (Hsa)
